Disease: atrial septal defect 3
Species: Homo sapiens
Database: GenCC gene-disease validity submissions
Identifier: MONDO:0013567

Genes (1):
- MYH6 (myosin heavy chain 6): moderate (autosomal dominant, G2P) PMID:15735645 PMID:20656787
